# melanosome

Organism: Homo sapiens
Source: Harmonizome dataset COMPARTMENTS Curated Protein Localization Evidence Scores
Set type: cellular component
Association: protein-cellular component associations by integrating evidence from manual literature curation
Measurement: association by literature curation

A tissue-specific, membrane-bounded cytoplasmic organelle within which melanin pigments are synthesized and stored. Melanosomes are synthesized in melanocyte cells. (Gene Ontology, GO_0042470)

Genes (58):
HPS4 PDIA3 PDIA4 PDIA6 RAB1A CCT4 SDCBP SLC3A2 CD63 PMEL HSP90B1 ATP1A1 DNAJC5 ATP6V1B2 CNP SLC2A1 SLC1A5 RPN1 HSPA8 PDCD6IP RAB35 HSP90AA1 MLANA HSP90AB1 ANXA11
TPP1 FLOT1 GNA13 RAN ITGB3 ITGB1 PPIB TMEM33 CTSD OCA2 RAB27A GCHFR GPR143 ATP6V0A1 CANX GPNMB MMP14 GGH ERP29 SLC24A5 DCT TYR SYTL2 RAB38 RAB32
SYTL1 TH TYRP1 RAB17 LAMP1 MYO7A MYRIP MYO5A
